AC009133.15
Homo sapiens, miEAA, NPInter precursor

microRNAs (5):
- hsa-mir-148a
- hsa-mir-148b
- hsa-mir-210
- hsa-mir-216b
- hsa-mir-222
